Organism: Homo sapiens
Source: miEAA, miRPathDB GO Biological process mature

microRNAs (27):
hsa-miR-452-5p, hsa-miR-133b, hsa-miR-145-5p, hsa-miR-125a-5p, hsa-miR-326, hsa-miR-203a-3p, hsa-miR-34c-5p, hsa-miR-148a-3p, hsa-miR-34a-5p, hsa-miR-146a-5p, hsa-miR-200c-3p, hsa-miR-126-3p, hsa-miR-4700-5p, hsa-miR-138-5p, hsa-miR-30a-3p, hsa-miR-21-5p, hsa-miR-181a-5p, hsa-miR-144-3p, hsa-miR-574-3p, hsa-miR-22-3p, hsa-miR-1185-2-3p, hsa-miR-422a, hsa-miR-449a, hsa-miR-155-5p, hsa-miR-101-3p,
hsa-miR-451a, hsa-miR-223-3p

microRNA set: Notch signaling pathway
